# gga-miR-302c-5p

Organism: Gallus gallus
Source: miRDB v6.0
Method: targets predicted by MirTarget, scored from 50 to 100; a score above 80 is most likely real

Predicted targets, score 80 to 90 (183):
RNF19A, BCO1, PKP1, CHM, DNM3, SIPA1L2, PREPL, CCSER1, CH25H, KIF2A, FAM120C, NDFIP1, WDR41, TNFSF10, CEP135, DPH5, CLVS2, USP38, NUP153, FBXL4, CENPC, LYAR, CNTNAP4, PIPOX, SUGT1,
TNPO1, COL11A1, HES5B, TBC1D9, LRRC49, SLC30A7, PRTG, FAM204A, FN3K, THL, TMEM144, CCL35, OSBPL3, TRAPPC9, DOK6, BRD1, LMBRD2, HUNK, EDAR, HNRNPLL, AP3M1, MUC23, PNPLA3, TMEM59, NCOA2,
AHR1A, LRP1B, GPHN, FAM169A, EVI2A, CAND1, NAP1L1, B3GAT1, C1QL3, FKBP14, NTRK2, UHRF1, CPLX1, LOC121106448, SF3B1, EIF4A2, USP46, ZMYND19, LOC420486, TDRP, PTPN14, RNGTT, FEZF2, ATE1, SEH1L,
PPP2R2C, SNX16, SIK1, SAMD8, PRKAA1, GNG4, RSU1, LPAR6, LOC422151, RAB11FIP2, TGFB2, SNAP29, ING3, RAB14, SLC6A2, TRA2A, ATP2B1, RFX4, LIN9, PBX3, ERO1B, RUNX1T1, TM9SF2, VSTM2A, GRIN2A,
UNKL, C6, EPHA3, RPRD1A, GAD1, CTHRC1, RNF151, ARHGAP42, KIF3A, FLRT3, NNT, NMRK1, IRX4, FGFR2, NPAS3, COA5, COBLL1, DNM1L, HEY2, TCERG1, LYRM7, ANKRD27, PIP4K2A, BRD9, MAN1A1,
AGGF1, NOX4, SYTL2L, KHDRBS2, UBE2H, YME1L1, MCCC2L, ACER3, SOCS6, ELOVL6, DOCK7, ATP5I, MSRB3, DCUN1D4, MKX, SMTNL2, GPR22, MEGF9, STON2, GPBP1L1, B4GALT6, TFDP1, MLLT1, CLDN8, SPRY1,
RBMXL1, RPAP1, SFT2D2, ZDHHC17, LOC431003, MTA3, EPHA7, SGMS2, FUBP1, MLK4, CRCBL, SPAG6, DIAPH2, BTBD6, RAP1B, NFXL1, HNRNPDL, MXRA5, PHTF2, TRPM5, ADAP1, MSX1, HMMR, PTGR1, CCNC,
EFR3A, LRPPRC, METTL16, SEC23IP, FIGN, CEP57, SGF29, TRIM2

Predicted targets, score 90 to 100 (95):
- CHN2 (chimerin 2)
- CPEB2 (cytoplasmic polyadenylation element binding protein 2)
- INPP5E (inositol polyphosphate-5-phosphatase E)
- ASXL2 (additional sex combs like 2, transcriptional regulator)
- DAZL (deleted in azoospermia like)
- NR2C2 (nuclear receptor subfamily 2 group C member 2)
- ETNK1 (ethanolamine kinase 1)
- FAM126B (family with sequence similarity 126 member B)
- SPAST (spastin)
- CSF2RB (colony stimulating factor 2 receptor beta common subunit)
- ZCCHC24 (zinc finger CCHC-type containing 24)
- AUH (AU RNA binding methylglutaconyl-CoA hydratase)
- GOPC (golgi associated PDZ and coiled-coil motif containing)
- THAP10 (THAP domain containing 10)
- KIAA0825 (KIAA0825)
- BUB1 (BUB1 mitotic checkpoint serine/threonine kinase)
- SALL3 (spalt like transcription factor 3)
- CREB5 (cAMP responsive element binding protein 5)
- LHX9 (LIM homeobox 9)
- GABRG1 (gamma-aminobutyric acid type A receptor gamma1 subunit)
- STXBP3 (syntaxin binding protein 3)
- DDX21 (DExD-box helicase 21)
- CLTC (clathrin heavy chain)
- FBXO8 (F-box protein 8)
- RFX7 (regulatory factor X7)
- KDM3A (lysine demethylase 3A)
- PCDH9 (protocadherin 9)
- SLC7A14 (solute carrier family 7 member 14)
- TASP1 (taspase 1)
- JMJD1C (jumonji domain containing 1C)
- APBB2 (amyloid beta precursor protein binding family B member 2)
- LRP12 (LDL receptor related protein 12)
- ADD3 (adducin 3 (gamma))
- PDZD8 (PDZ domain containing 8)
- LOC426193 (tetratricopeptide repeat protein 38)
- RHEB (Ras homolog enriched in brain)
- SYT14 (synaptotagmin 14)
- OSBPL6 (oxysterol binding protein like 6)
- ADGRL3 (adhesion G protein-coupled receptor L3)
- AHCTF1 (AT-hook containing transcription factor 1)
- LRRTM1 (leucine rich repeat transmembrane neuronal 1)
- LHX8 (LIM homeobox 8)
- BNC2 (basonuclin 2)
- SPTBN1 (spectrin beta, non-erythrocytic 1)
- LEPROTL1 (leptin receptor overlapping transcript like 1)
- VAV3 (vav 3 guanine nucleotide exchange factor)
- SRSF2 (serine and arginine rich splicing factor 2)
- LMTK2 (lemur tyrosine kinase 2)
- HHAT (hedgehog acyltransferase)
- CLSTN2 (calsyntenin 2)
- OSTM1 (osteopetrosis associated transmembrane protein 1)
- TCEA1 (transcription elongation factor A1)
- RCN2 (reticulocalbin 2)
- AMMECR1 (AMMECR nuclear protein 1)
- CRYM (crystallin mu)
- CHL1 (cell adhesion molecule L1 like)
- ZBTB24 (zinc finger and BTB domain containing 24)
- CYRIA (CYFIP related Rac1 interactor A)
- PLPPR5 (phospholipid phosphatase related 5)
- CHORDC1 (cysteine and histidine rich domain containing 1)
- LYSMD2 (LysM domain containing 2)
- LOC107054955 (splicing factor 3A subunit 2-like)
- MBNL3 (muscleblind like splicing regulator 3)
- SPPL2A (signal peptide peptidase like 2A)
- STX11 (syntaxin 11)
- SCAI (suppressor of cancer cell invasion)
- PTPN3 (protein tyrosine phosphatase, non-receptor type 3)
- CEP19 (centrosomal protein 19)
- CADM2 (cell adhesion molecule 2)
- ZBTB49 (zinc finger and BTB domain containing 49)
- DOCK4 (dedicator of cytokinesis 4)
- MON2 (MON2 homolog, regulator of endosome-to-Golgi trafficking)
- SYN2 (synapsin II)
- CREBBP (CREB binding protein)
- LATS2 (large tumor suppressor kinase 2)
- KIF1B (kinesin family member 1B)
- FXR1 (FMR1 autosomal homolog 1)
- PURA (purine rich element binding protein A)
- FBXL3 (F-box and leucine rich repeat protein 3)
- TMEM181 (transmembrane protein 181)
- SPRED1 (sprouty related EVH1 domain containing 1)
- SBF2 (SET binding factor 2)
- QRICH1 (glutamine rich 1)
- FUT9 (fucosyltransferase 9)
- PARP11 (poly(ADP-ribose) polymerase family member 11)
- THSD7A (thrombospondin type 1 domain containing 7A)
- HNRNPH1 (heterogeneous nuclear ribonucleoprotein H1)
- MBNL1 (muscleblind like splicing regulator 1)
- DACH1 (dachshund family transcription factor 1)
- USP15 (ubiquitin specific peptidase 15)
- BCAT1 (branched chain amino acid transaminase 1)
- SLITRK4 (SLIT and NTRK like family member 4)
- SEC62 (SEC62 homolog, preprotein translocation factor)
- ARL14EP (ADP ribosylation factor like GTPase 14 effector protein)
- HAPSTR1 (HUWE1 associated protein modifying stress responses)

Transcript models since retired from RefSeq, score 80 or more (207):
XM_003640837, XM_003642995, XM_004935338, XM_004935339, XM_004935577, XM_004935632, XM_004936092, XM_004936093, XM_004936094, XM_004936095, XM_004936096, XM_004936099, XM_004936106, XM_004936123, XM_004936179, XM_004942813, XM_004942814, XM_004949169, XM_004949170, XM_004949600, XM_015273517, XM_015275227, XM_015275234, XM_015275735, XM_015275736,
XM_015275834, XM_015276054, XM_015276055, XM_015276056, XM_015276060, XM_015276138, XM_015276240, XM_015276449, XM_015276456, XM_015276927, XM_015276955, XM_015277127, XM_015277235, XM_015277554, XM_015277555, XM_015277567, XM_015277863, XM_015278182, XM_015278183, XM_015278245, XM_015278246, XM_015278247, XM_015278248, XM_015278249, XM_015278253,
XM_015278254, XM_015278255, XM_015278347, XM_015278348, XM_015278349, XM_015278616, XM_015279045, XM_015279844, XM_015279846, XM_015279847, XM_015279848, XM_015280040, XM_015280203, XM_015280248, XM_015280251, XM_015280252, XM_015280395, XM_015280708, XM_015280885, XM_015281831, XM_015281832, XM_015281833, XM_015281836, XM_015281838, XM_015282324,
XM_015282663, XM_015282689, XM_015282770, XM_015282771, XM_015282776, XM_015282793, XM_015282794, XM_015282969, XM_015282979, XM_015283503, XM_015283736, XM_015283854, XM_015283855, XM_015283857, XM_015283859, XM_015283860, XM_015284212, XM_015284394, XM_015284396, XM_015284397, XM_015284398, XM_015285099, XM_015285272, XM_015285284, XM_015285285,
XM_015285306, XM_015285456, XM_015285457, XM_015285458, XM_015285459, XM_015285516, XM_015285687, XM_015285814, XM_015285826, XM_015285827, XM_015286162, XM_015286383, XM_015286384, XM_015286401, XM_015286402, XM_015286403, XM_015286404, XM_015286405, XM_015286406, XM_015286407, XM_015286408, XM_015286409, XM_015286410, XM_015286411, XM_015286512,
XM_015286513, XM_015286681, XM_015287275, XM_015287276, XM_015287278, XM_015287280, XM_015287281, XM_015287398, XM_015287541, XM_015287932, XM_015288100, XM_015288398, XM_015289435, XM_015289465, XM_015289467, XM_015289468, XM_015289731, XM_015289732, XM_015289733, XM_015289735, XM_015290266, XM_015290375, XM_015290742, XM_015291008, XM_015291057,
XM_015291127, XM_015291128, XM_015291129, XM_015291130, XM_015291131, XM_015291132, XM_015291134, XM_015291135, XM_015291136, XM_015291139, XM_015291140, XM_015291143, XM_015291145, XM_015291146, XM_015291186, XM_015291308, XM_015291314, XM_015291315, XM_015291316, XM_015291317, XM_015291368, XM_015291728, XM_015292433, XM_015292438, XM_015292519,
XM_015293214, XM_015293216, XM_015293508, XM_015293722, XM_015293723, XM_015293725, XM_015293726, XM_015293730, XM_015294029, XM_015294053, XM_015295121, XM_015295122, XM_015296023, XM_015296148, XM_015296158, XM_015296174, XM_015296184, XM_015296211, XM_015296458, XM_015297810, XM_015297923, XM_015297926, XM_015297927, XM_015297928, XM_015299720,
XM_415932, XM_416948, XM_419698, XM_419890, XM_420402, XM_420680, XM_426078
